# viral entry into host cell (GO:0046718)

Organism: Mus musculus
Source: miEAA, GO Annotations indirect mature

microRNAs (82):
- mmu-miR-29a-3p
- mmu-miR-3064-5p
- mmu-miR-214-3p
- mmu-miR-3102-3p
- mmu-miR-466d-5p
- mmu-miR-7b-5p
- mmu-miR-148b-3p
- mmu-miR-15b-5p
- mmu-miR-497a-5p
- mmu-miR-3085-3p
- mmu-miR-1906
- mmu-miR-883a-5p
- mmu-miR-466i-5p
- mmu-miR-322-5p
- mmu-miR-17-5p
- mmu-miR-181a-5p
- mmu-miR-5101
- mmu-miR-29c-3p
- mmu-miR-3093-5p
- mmu-miR-3110-5p
- mmu-miR-223-3p
- mmu-miR-466k
- mmu-miR-26a-5p
- mmu-miR-706
- mmu-miR-29b-3p
- mmu-miR-298-5p
- mmu-miR-466q
- mmu-miR-761
- mmu-miR-5125
- mmu-miR-466l-5p
- mmu-miR-346-5p
- mmu-miR-200a-3p
- mmu-miR-1896
- mmu-miR-677-5p
- mmu-miR-136-5p
- mmu-miR-1960
- mmu-miR-30e-5p
- mmu-miR-709
- mmu-miR-3473c
- mmu-miR-574-5p
- mmu-miR-363-5p
- mmu-miR-876-5p
- mmu-miR-3065-5p
- mmu-miR-148a-3p
- mmu-miR-34b-5p
- mmu-miR-374c-5p
- mmu-miR-324-3p
- mmu-miR-351-5p
- mmu-miR-218-5p
- mmu-miR-297a-5p
- mmu-miR-1968-5p
- mmu-miR-340-5p
- mmu-miR-760-3p
- mmu-miR-539-3p
- mmu-miR-343
- mmu-miR-152-3p
- mmu-miR-15a-5p
- mmu-miR-3089-5p
- mmu-miR-1195
- mmu-miR-329-3p
- mmu-miR-381-3p
- mmu-miR-24-3p
- mmu-miR-1907
- mmu-miR-96-3p
- mmu-miR-149-5p
- mmu-let-7b-5p
- mmu-miR-1930-5p
- mmu-miR-190a-5p
- mmu-miR-1190
- mmu-miR-155-5p
- mmu-miR-758-3p
- mmu-miR-1958
- mmu-miR-9-5p
- mmu-miR-1894-5p
- mmu-miR-1199-5p
- mmu-miR-1903
- mmu-miR-16-5p
- mmu-miR-362-5p
- mmu-miR-362-3p
- mmu-miR-195a-5p
- mmu-miR-125a-5p
- mmu-miR-425-5p
